# positive regulation of circadian sleep/wake cycle, wakefulness

Organism: Drosophila melanogaster
Source: Gene Ontology annotations
Aspect: biological process
Evidence codes: IMP mutant phenotype

Any process that increases the frequency, or extent of the wakeful phase of the circadian sleep/wake cycle. The wakeful phase is the part of the circadian sleep/wake cycle where the organism is not asleep.

Genes annotated directly (5):
- Oamb (Octopamine receptor in mushroom bodies): involved in, IMP PMID:20223202
- rho-5 (rhomboid-5): involved in, IMP PMID:21439629
- Pdf (Pigment-dispersing factor): involved in, IMP PMID:25455031
- dyw (daywake): involved in, IMP PMID:31080079
- Dh31 (Diuretic hormone 31): involved in, IMP PMID:25455031

Identifier: GO:0010841
Parent terms: is a regulation of circadian sleep/wake cycle, wakefulness; is a positive regulation of circadian rhythm; is a positive regulation of behavior
Regulates: positively regulates circadian sleep/wake cycle, wakefulness
